Organism: Homo sapiens
Source: miEAA, miRTarBase mature

microRNAs (1):
- hsa-miR-16-5p

microRNA set: ALKAL2
